increased susceptibility to ischemic brain injury
Mus musculus, Mouse Genome Informatics, Mammalian Phenotype annotations of single-gene genotypes

more severe response, such as increased incidence and/or size of necrotic tissue, to lack of adequate blood flow resulting from trauma or disease, to support the normal functioning of all or part of the brain compared to controls

Identifier: MP:0003076
Synonyms: decreased resistance to ischaemic brain injury; decreased resistance to ischemic brain injury; increased CNS stroke; increased susceptibility to ischaemic brain injury
Parent terms: is a abnormal response to CNS ischemic injury; is a increased susceptibility to injury; is a increased response to brain injury
Child terms with annotated genes: increased cerebral infarct size (27)

Genes whose perturbation gives this phenotype (23):
- Cacna1a (calcium channel, voltage-dependent, P/Q type, alpha 1A subunit): Cacna1a<tm1Maag>/Cacna1a<tm1Maag> PMID:22144569; Cacna1a<tm3Maag>/Cacna1a<tm3Maag> PMID:22144569; Cacna1a<tm3Maag>/Cacna1a<+> PMID:22144569
- Nfe2l2 (nuclear factor, erythroid derived 2, like 2): Nfe2l2<tm1Mym>/Nfe2l2<tm1Mym> PMID:17602956
- Malat1 (metastasis associated lung adenocarcinoma transcript 1 (non-coding RNA)): Malat1<tm1.2Dlsp>/Malat1<tm1.2Dlsp> PMID:28093478
- Notch3 (notch 3): Notch3<Gt(PST033)Byg>/Notch3<Gt(PST033)Byg> PMID:18347334
- Ung (uracil DNA glycosylase): Ung<tm1Mend>/Ung<tm1Mend> PMID:15199406
- Gsn (gelsolin): Gsn<tm1Djk>/Gsn<tm1Djk> PMID:9927495
- Uqcrc1 (ubiquinol-cytochrome c reductase core protein 1): Uqcrc1<tm1Zzuo>/Uqcrc1<+> PMID:30666338
- Gpx1 (glutathione peroxidase 1): Gpx1<tm1Kola>/Gpx1<tm1Kola> PMID:11579147
- Mrpl3 (mitochondrial ribosomal protein L3): Mrpl3<dcr>/Mrpl3<dcr> PMID:21217823
- Kcnk2 (potassium channel, subfamily K, member 2): Kcnk2<tm1Lzd>/Kcnk2<tm1Lzd> PMID:15175651
- Stip1 (stress-induced phosphoprotein 1): Stip1<tm1.2Mamp>/Stip1<+> PMID:23729591
- Pspn (persephin): Pspn<tm1Bjh>/Pspn<tm1Bjh> PMID:12093930
- Hyou1 (hypoxia up-regulated 1): Hyou1<tm1Oga>/Hyou1<+> PMID:15223375
- Plp2 (proteolipid protein 2): Plp2<tm1Dva>/Y PMID:26512060
- Cnr1 (cannabinoid receptor 1): Cnr1<tm1Map>/Cnr1<tm1Map> PMID:12427832
- Adprs (ADP-ribosylserine hydrolase): Adprs<tm1.2Jlms>/Adprs<tm1.2Jlms> PMID:30830864
- Hspa12a (heat shock protein family A (Hsp70) member 12A): Hspa12a<tm1.1Zdi>/Hspa12a<tm1.1Zdi> PMID:29530582
- Entpd1 (ectonucleoside triphosphate diphosphohydrolase 1): Entpd1<tm1Djp>/Entpd1<tm1Djp> PMID:11956240
- Hspa1b (heat shock protein family A (Hsp70) member 1B): Hspa1b<tm1Bwy>/Hspa1b<tm1Bwy> PMID:11739994
- Ndrg4 (N-myc downstream regulated gene 4): Ndrg4<tm1Myta>/Ndrg4<tm1Myta> PMID:21636852
- Tmbim6 (transmembrane BAX inhibitor motif containing 6): Tmbim6<Gt1Jcre>/Tmbim6<Gt1Jcre> PMID:15304216
- Cd1d1 (CD1d1 antigen): Cd1d1<tm1.2Aben>/Cd1d1<tm1.2Aben> PMID:21921158
- Akt1s1 (AKT1 substrate 1): Akt1s1<tm1.1Rrth>/Akt1s1<tm1.1Rrth> PMID:24583056

Further genes annotated to more specific terms (13):
Rabep2 Il10 Neil3 Cntf Cst3 Plppr5 Camk2a Slc8a3 Itprip F2rl1 Cav1 Ptger2 Faim2
